multiple nuclei
Caenorhabditis elegans, WormBase phenotype annotations

Animals have more than one nucleus in a particular cell type.

Identifier: WBPhenotype:0002413
Parent terms: is a nuclear number variant
Child terms with annotated genes: multiple nuclei early emb (108); multiple nuclei oocyte (68)

Genes whose perturbation gives this phenotype (6):
- elb-1 (Ubiquitin-like domain-containing protein): (RNAi) WBPaper00026616
- elc-1 (Elongin-C): (RNAi) WBPaper00026616
- icp-1 (Inner centromere protein ARK-binding domain-containing protein): (RNAi) WBPaper00004389
- mat-3 (Cell division cycle protein 23 homolog): (allele) WBPaper00024252
- rbx-1 (RING-box protein 1): (RNAi) WBPaper00006218
- sas-2: (allele) WBPaper00003469

Further genes annotated to more specific terms (169):
sqv-5, eftu-2, F21D5.7, puf-7, plk-1, rpl-19, srpa-68, ostd-1, snap-1, nmy-2, K07C11.11, cdc-48.2, F29C6.1, ZK1127.5, snr-6, ptr-2, cnep-1, cpsf-2, gna-2, cdc-5L, knl-3, cyb-3, arf-5, spt-16, npp-10,
pold-1, syf-1, arf-1, npr-30, lig-1, ptc-1, cyb-2.2, cyb-2.1, mig-22, him-10, ruvb-2, rsa-1, sart-3, copb-2, air-2, act-5, gfat-2, ran-1, oops-1, cct-5, cpsf-4, vha-4, cyb-1, puf-5, rab-8,
gpr-1, top-2, F33D11.10, spd-5, klp-16, bub-1, csn-6, F56C11.5, tac-1, cyk-1, nepr-1, snr-1, mbk-2, szy-4, cap-1, tbg-1, tba-1, noah-2, pcn-1, unc-45, cyk-4, cyp-31A2, npp-1, fbxa-6, vha-1,
C17G10.13, T10B5.3, ran-3, rho-1, zyg-11, hmgr-1, cin-4, hmgs-1, Y32G9B.1, lin-41, mcm-5, nsf-1, pcf-11, sec-12, cdc-14, cTel54X.2, rab-5, puf-3, rfc-4, smc-4, ndc-80, mcm-3, sar-1, ribo-1, E03H4.8,
dlc-1, M03D4.4, sna-3, lpin-1, sep-1, nmt-1, puf-6, F49C12.12, rab-11.1, air-1, hmg-3, cct-6, mcm-7, paa-1, copz-1, nud-1, rpt-3, copb-1, sqv-2, dut-1, snap-29, aspm-1, rab-1, rps-7, sec-24.1,
copd-1, dyn-1, atad-3, klp-18, gpr-2, cye-1, cpg-1, mei-1, sec-23, pri-2, ect-2, dhc-1, noca-1, copa-1, mcm-6, taf-5, wee-1.3, cpg-2, sur-6, mel-28, tomm-40, sqv-6, pygl-1, ccf-1, act-4,
knl-2, lem-2, rpt-4, cdc-48.1, syx-4, rga-3, hcp-4, dli-1, sas-5, bir-1, lmn-1, mesp-1, hsp-1, osgn-1, ani-2, zen-4, atln-1, pri-1, lin-5
